Organism: Mus musculus
Source: Alliance of Genome Resources curated wild-type expression
Aspect: anatomical structure

Genes expressed here (12):
- Hoxa5 (homeobox A5): (TS19, RNA in situ) PMID:8625838; (TS20, RNA in situ) PMID:9603431; 1 more
- Hoxa7 (homeobox A7): (TS19, RNA in situ) PMID:8625838
- Hoxb3 (homeobox B3): (TS19, RNA in situ) PMID:8625838
- Hoxb4 (homeobox B4): (TS19, RNA in situ) PMID:8625838
- Hoxb5 (homeobox B5): (TS19, RNA in situ) PMID:8625838
- Hoxb6 (homeobox B6): (TS19, RNA in situ) PMID:8104549; (TS19, RNA in situ) PMID:8625838
- Hoxb8 (homeobox B8): (TS19, RNA in situ) PMID:8625838
- Hoxc5 (homeobox C5): (TS20, RNA in situ) PMID:1976088; (TS19, RNA in situ) PMID:8625838
- Hoxc6 (homeobox C6): (TS20, RNA in situ) PMID:9242489; (TS19, RNA in situ) PMID:8625838
- Hoxc8 (homeobox C8): (TS20, RNA in situ) PMID:9242489; (TS21, RNA in situ) PMID:1723949; 1 more
- Hoxd4 (homeobox D4): (TS19, RNA in situ) PMID:8625838
- Pax1 (paired box 1): (TS20, RNA in situ) PMID:8625838

Structure: T8 vertebral cartilage condensation
Identifier: EMAPA:19376
Parent terms: is a thoracic vertebral cartilage condensation
